FNDC8 (Homo sapiens): relations recorded in curated interaction databases

FNDC8 interacts with DCP2 (BioGRID) [PMID 33961781]; EIF2AK2 (BioGRID) [PMID 33961781]; KLHL24 (BioGRID) [PMID 33961781]; LRP4 (BioGRID) [PMID 33961781]; MAD2L1BP (IntAct/BioGRID) [PMID 32296183, 33961781]; MBLAC1 (BioGRID) [PMID 32296183]; MCRS1 (IntAct/BioGRID) [PMID 32296183]; METTL18 (BioGRID) [PMID 33961781]; PIK3R3 (IntAct/BioGRID) [PMID 32296183]; PTS (BioGRID) [PMID 33961781]; SMCO1 (IntAct/BioGRID) [PMID 32296183]; SP3 (BioGRID) [PMID 33961781]; SPARCL1 (BioGRID) [PMID 33961781]; SRR (BioGRID) [PMID 33961781]; ZNF609 (BioGRID) [PMID 33961781]; ZNF76 (IntAct/BioGRID) [PMID 32296183].